Organism: Mus musculus
Source: MSigDB 2026.2.Mm, GO cellular component

Members (1284):
Pik3r4 Cltb Itgb1 Timm10 Abcc8 Ace2 Clmn Grin2a Hmgb1 Chrnb3 Pank1 Kcnk2 Tomm6 H2-Ea Pef1 Slc9a1 Trpc4 Atp6v0d1 Cox6a1 Chmp6 Cacna1f Scnn1g Pirb Ndufs1 Tomm20
Stx1a Slc5a3 Tomm7 Dennd4c Flot1 mt-Nd5 Cdh20 Use1 Csf2rb2 Col25a1 Unc79 Agk Fkbp1a Gnaq Atp5f1a Gjc2 Abcc9 Clba1 Pigh Atp1b4 Kcnmb3 Cox7b2 Cd3g Chrna4 Atp5mc1
Pdcd6 mt-Nd4 Pomt2 Atp5mf Gjb3 Ndufa7 Ndufs8 Il22ra1 Cntfr Glra3 Atp6v1e1 Micos10 Ugt3a2 Calm3 Pkd1 Gja6 Trex1 Slc5a2 Pdss2 H2-M3 Shc1 Ern1 Lrrn3 Kcnv1 Rnf125
Cd40 Slc25a4 Ubxn1 Bnip1 Napb Grin1 Apoo Pik3r5 Derl1 Lyn Ap3s1 Noxa1 Tlr1 Gabrb3 Ccdc51 Pik3ca Kcnv2 Ston1 Kcng1 Spcs1 Kcnq5 Grid1 Amigo1 Phb1 Snta1
Dchs1 Itga2b Stx18 Sacm1l Calcr H2-Ab1 Atp2a2 Psen2 Stt3b Vps37c Gng7 Ramp3 Tril Grik2 Gp9 Atp6v0b Scn3a Grik5 Snf8 mt-Co2 Cideb Scn8a Cdh22 Snx8 Atp5mc3
Ndufa12 Atp6v1c2 Chrna10 Tsg101 Glrb Nox1 Gja10 Stx19 Sec61a1 Copg1 Chrna2 Il1rap Drd1 Plp1 Scn1b Gosr1 Hcn4 Pigt Tmem262 Ano6 Sec23a Diaph3 Kcnj6 Ackr1 Rnasek
Ap2a2 Atp6v1g3 Itga4 Tmem258 Baiap2l2 Emc6 Timm21 Ikbkb Acvrl1 Chuk Micu1 Ndufb1 Timm23 Hook3 Grpel2 Sun3 Ndufb2 Sntg1 Cacna1s Chchd10 Atp5pd Ndufv3 Duoxa1 Gosr2 Dpp10
Kcne4 Cnga1 Abcb8 Atp5mc2 Gabrg2 Psenen Dpp6 Immp2l Trim27 Uqcr11 Trpc1 Atp5mg Slc30a3 Vps26a Rhag Atp6ap1l Ost4 Mep1b Col17a1 Tlr2 Snx2 Col13a1 Mpdz Cox5a Emc1
Cox5b Gng3 Herpud1 Il27ra Grin2b Napa Il4 Septin5 Il20rb Chrna7 Atp6v1g2 Pmp22 Stx2 Mpp7 Ncf2 Atp5pb Nox4 Abhd6 Itga7 Mmgt1 Chrnd Cflar Gng14 Grik3 Spcs3
Slc1a3 Ndufb5 Ap4e1 Copz1 Catsperg1 Rnf31 Atp6v0d2 Cacna2d1 Ncf1 Atp5f1c Htr3b Tspan33 Vwc2 Sgip1 Cd34 Ap3s2 Trav18 Ulk1 Pkd2 Krt19 Kcnb2 Map3k5 Irag2 B2m Drd2
Ndufaf2 Traf3 Vcp Wnt3a Il1r2 Spg7 Best1 Pdss1 Kcna1 Timm9 Atg14 Jak2 H2-Q10 Pira12 Cdh4 Pik3r6 Os9 Micos13 Rhd Gng5 Ptpa Kcnc1 Atp6v1c1 Chmp2b Diablo
Cdh1 Snx4 Hcn1 Ap1b1 Aph1b Becn2 Slc30a1 Gja3 Slc7a8 Trpc7 Cacna2d2 Aqp1 Cope Cdh19 Cxcr1 Faf2 mt-Co3 Faf1 Uqcrb Chmp4c Fam8a1 Eps15 Kcnab3 Hcn3 Mlec
Gng5c Ndufa11 Gnao1 Emc2 Best2 Kcne5 Pira13 Emc4 Cox8c Kcnj11 Lrrc8e Gnat1 Atp6v1f Kcnk4 Ext1 Arl6 Fcer1g Cox8a Itgb2 Acad9 Ctnnd1 Tesc Kcnq3 Shisa6 Itga9
Bak1 Itgb2l Cacna2d3 Scn11a Il13 Sar1a Chp2 Gria3 Tas1r3 Catsper2 Stx5a Atp6v0a1 Vps29 Stx3 Slc3a1 Cbl Afg2b Itga1 Epn3 Snx32 Kcna5 Syne4 C9 Uqcrq Scn4a
Sgcg H2-Aa Lrrc38 Ndufs3 Pgm5 Cdh13 Insig2 Abcg5 Atp1b1 Leprotl1 Gje1 Kcne1 C8b Gnb3 Duox2 Lime1 Ufd1 Atp1b3 Slc25a31 Pik3cg Vps16 Dag1 mt-Nd6 Tapbp Snap23
Kcnc4 Tusc3 Vamp4 Pkd2l1 Ndufb7 Necap1 Kcnd2 Psen1 Timm22 Cd79a Mfn1 Ecsit Afdn Il2 Grid2 Sec61b Hook2 Osmr Vps37a Snap47 Magel2 Il2rb Kcns2 Srprb Ndufv1
Doc2b H13 Sec31b Emc8 Hfe Fas Arxes2 Ap5z1 Atp4b Pdzk1ip1 H2-Eb2 Cacng8 Glra1 Kcnab1 Dab2 Ap4b1 Kcne3 Ube2j1 H2-M10.4 Sec24a Clint1 Abcb10 Snap91 Tmem50b H2-Oa
Chrna1 Slc3a2 Slc7a5 Cnih3 Pigq Kcnj2 Lifr Slc30a5 Cplx3 Gjc3 Gnas Emilin1 Ap1m1 Ctnna1 Gnal Cdh9 Slc38a9 Lrrc52 Arxes1 Prkca Pdzd11 Pde4d Ndufa3 Ncf4 Pkd1l3
C6 H2-DMb1 Crb1 Lamtor3 Ap1s3 Itgb4 Pigk Tmem126b Lrrc8a Clta Trbv19 mt-Atp6 Ap2m1 Uvrag Ap1s2 Trpc3 Itgb6 Vps33b Copz2 Sgcz Cacng6 Scap Cnga4 Aph1c Ifnlr1
Lrrc55 Il6ra Alcam Trmt10b Emc10 Itgav Nrbf2 Magt1 Ncstn Stx11 Ndufa13 mt-Nd4l H2-T23 Ndufab1 Anxa2 Copb2 Vti1b Chrna9 Lamtor2 Piga Atp5f1d Ptk2b Ap2s1 Lin7a Cd14
Pigyl Fabp1 Insrr Vps37b Mmgt2 Mtx1 Romo1 Flna Gna13 Mcub Slc30a4 Tspan32 Erbb2 Cplx1 Sec11c Kcnd1 Atp1a2 Gpaa1 Selenos Cyba Stx6 Cacna1h Ndufa4 Slc6a3 Atp6v0a2
Pdgfa Neo1 Emc7 Trabd Gabbr1 Krtcap2 Duoxa2 Cacnb4 Rarres2 Necap2 Patj Cdh3 Ndufaf1 Gng4 Tomm5 Vwc2l Copg2 Ndufv2 Pik3c3 Pex5l Syt1 Ubap1l Pde6b Calr Il2rg
Itga6 Atp6ap2 Syne1 Cdh7 Snx6 Nherf1 Efcab9 Rb1cc1 Gm5849 Atp6v0c Flot2 Stx17 Sun2 Sntb2 Cox7c Vcam1 Cdh11 Tmem50a Atp5po Cachd1 Pik3r2 Kcna7 Ankfy1 Kcnmb2 Mtx3
Scn3b Catsper3 Cox7b Ms4a2 Pigc Has2 Gja5 Igkc Ndufs2 Adam10 Birc2 Kcnc2 mt-Atp8 Tap2 Mtx2 Ndufa6 Ndufs7 Cacng4 Atp6v0a4 Syk Dad1 Epn1 Sec61a2 Acvr1 Tmem249
Acvr2b Kcna6 Ndufa5 Itga2 Kcnj13 Gng2 Hspd1 Enthd1 Shisa8 Bet1l Cacna1c Sec24b Ap4s1 Ern2 Slco6c1 Ryr2 Pik3r3 Slc18a3 Cacna1g Ndufa10 Scn7a Kcnmb4 Fcgr4 H2-Q7 Utrn
Aftph Ap1g1 Olfm3 Kcnj8 Timm17a Gjb2 Kcnmb1 Tgfbr1 Ctdnep1 Cacng2 Ndufa8 Sec31a Ubap1 Gria2 Ctnnb1 Elovl6 Itga8 Sdcbp Pigs Il4ra Lrrtm4 Nalcn Syne2 Mep1a Rab7
Cybb Catsper4 Lrrc8b Fadd Dnm1 Bloc1s6 Crb3 Tomm40 Kcnk1 Sorbs1 Samm50 Itgb3 Calm2 Ap3b1 Dennd5a Pdgfra Bcl2 H2-M10.1 Pigp Cngb3 Ins2 Gja4 Tlr4 Atp6v1d Micu2
Vps25 Vps26b Kcng3 Copb1 Ank1 Kcnj3 Grin2d Dlg1 Zap70 Catsperb Uqcrh Kcnq4 Chchd3 Atp6ap1 Dpm2 Cmklr2 Sec11a Ddost Lrrc26 Gabbr2 Tomm22 Ykt6 Trpv5 Aph1a Skap1
AI182371 Cox4i1 Cox6b1 Slc30a7 Hook1 Grin3a Trpc5 Emc9 Cd74 Catsperg2 Fxyd2 Aak1 Pik3cb Cdh26 Ext2 Atp6v1g1 Fig4 Gjc1 Kcng2 Klhl12 Ndufb6 Gp5 Syvn1 Itga10 Grb2
Trpc2 Gjb4 Vti1a Gng8 Il18rap Cacnb2 Gria1 Vamp8 H2-Q4 Il12rb2 Gngt2 Dctn1 Gpr88 Cacnb3 Cav2 Catspere2 Bet1 Insig1 Noxo1 Ugt3a1 Scn2a Tyk2 Tgfbr3 Cox8b Snx3
Lrp6 Ston2 Cox7a2 Pam16 Trf Slc1a6 Vps35 Lrrc8c Sntb1 Fzd8 Scn5a Syn2 Itgb8 Cav1 Kcnip4 Igf2r Hjv Itga11 Ap4m1 Picalm Chmp2a Clcn7 Cacng5 Bax Ndufa9
Pik3r1 Ap3b2 Atp5mk Atp6v1h Snx1 Grpel1 Leprot Slc30a8 Gnb5 Tnfrsf14 Erlec1 Syne3 Cacng7 Cdh2 Kcnip3 Dlg3 Slc4a1 Calm1 Kcne2 Ap3d1 Ppif Ryr1 Ctnna2 Ndufb10 Khdrbs1
Mpc2 Cox4i2 Afg3l2 Gabra4 Ndufc1 Stxbp5 Vps37d Wnt9b Apbb1ip Tbc1d5 Cox7a2l Kcnj5 Rpn2 Grin2c Chrnb4 Ifnl3 Pomt1 Has3 Atp6v1e2 Eps8 Immt Sec63 Timm17b Sestd1 Vps28
Hcn2 Spcs2 Atp6v1b2 Arl6ip1 Lamp2 Kcnq2 Vamp2 Chchd6 Fxyd4 Scyl1 Gria4 S100a9 Itgam Rpn1 Sgcb Duox1 Atp6v1b1 Cdh18 Kcns3 Sgce Slc7a7 Has1 Bmp2 Gng12 mt-Nd3
Mcu Atp1a3 Lilra6 Ndufb3 Htra2 Gnai3 Tepsin Vps41 C7 Chrna5 Trbc2 Tgfb3 Stx12 Slc9a3 Ndufs6 Nrn1 Copa Ap1m2 Scn9a Cox6c Aktip Cntnap2 Ndufa2 Olfm1 Sgca
Oca2 Ins1 Cacna2d4 Entr1 Gnb2 Crb2 Kcnip2 Il12rb1 Cdh5 Igf1 Atp6v0e Krt8 Sting1 Evc2 Gna12 Pigu Pik3cd Dlg2 mt-Cytb Scnn1b Trdn Pdia3 Gypa Ighe Sdhc
Inha Ndufb9 Cd79b Chmp3 Cdh17 Dtna Kcnip1 Ndufa1 Cplx2 Tlr6 Kcns1 C8g Kcnh2 Sec22b Ahnak Traf2 Ndufc2 Phb2 mt-Nd2 Grin3b Srpra Ostm1 Uevld Cav3 Sec24c
Acvr2a Ap3m1 Cd247 Lin7c Tmed10 Cdh10 Sumo1 Gp1ba Ceacam1 Traf6 Tgfb1 Gp1bb Slc7a6 Slc6a19 Kcnab2 Gja1 Chrnb1 Atp5f1b Timm50 mt-Co1 Ap2b1 Tcirg1 Gng13 Apool Srebf2
Kcnj9 Csf2ra Itgbl1 Atp6v1a H2-DMa Dipk2a Chrnb2 Gjd3 Il23a Ndufb11 Gnb4 Unc80 Pln Coro1c Tmem186 Jup Col23a1 Stx8 Gja8 Timm44 Ergic2 Emc3 Micu3 H2-Q1 Sar1b
Sspn Kash5 Ndufb4 H2-Ob Itgb5 Atg5lrt Irs1 Chrna6 Lamtor1 H2-D1 Abhd12 Slc7a11 Trat1 Snx5 Cttn Cnep1r1 Cdh12 Cd3d Ly96 Ap1s1 Itgal Cyc1 Efcab7 H2-Eb1 Cnga2
Btla Csf2rb Ramp1 Chp1 Vps33a Gnai1 Slc7a9 Synrg Mvb12b Pkd1l1 Ticam2 Il18r1 Il20 Stac3 Smdt1 H2-DMb2 Ptpn6 Apc Scn10a Snap29 Mvb12a Il13ra1 Olfm2 Lamtor4 Ighd
Mcfd2 Itgad Gna11 Kcnb1 Chrne Ndufb11b H2-M10.2 Erbb3 Cdh6 Atp5mj Spag4 Cngb1 Ryr3 Kcnh5 Alg14 Il6 Grik4 Gm45799 Cacng1 Il20ra S100a10 Ubxn7 Tomm40l Ap3m2 Cdh24
Abcg8 Gjd4 Sdhd Stt3a Catsperd Cdh8 Iglc1 Scn4b Rnf139 Slc6a6 Sclt1 Il1b Plekha7 Uqcrc1 Igf1r Gnaz Cltc Atp1a4 Stx7 Vps18 Abcb7 Apc2 Tomm20l Kcnd3 Alg13
Kcnh1 Sdha Drp2 Vamp9 Shisa9 Tnk2 Cnih2 Iqce Catsper1 Akap9 Gngt1 Pde6a Gng10 Cd6 Dmd Cacnb1 Chrng Nox3 Dnajc19 Snap25 Adam8 Tfr2 Ostc Il6st Stx4a
Epb42 Chmp4b Slc30a6 Itga5 Itgax Cnga3 Kcnma1 Cdhr18 Rac2 H2-M2 Trpv6 Tap1 Ergic3 Vac14 Rp9 Cacna1a Hc Casp8 Ap5b1 Il1r1 Il23r Gjb1 Uqcrc2 Pikfyve Atp5pf
Itga3 Ighm Cpt1c Porcn Grik1 Il12a Ndufs4 Timm29 Vamp1 Sun1 Vps36 Cplx4 Kcnf1 Cacna1e Kcnc3 Calcrl Itgb7 Casp3 Cox6a2 Scn2b Trpm4 Htr3a Sec24d Tmed3 Kcng4
Chmp1b Lamtor5 Cdh15 C2cd6 Gfra1 Sec13 Lrrc8d Chmp7 Kcna10 Ccdc115 Slc30a2 Gna15 Lman1 Chmp5 Sgcd Sec23b Il18 Cxcr2 Il12b Becn1 Sntg2 Fxyd1 Uqcrfs1 Immp1l Srebf1
Ripk1 Vinac1 Cacna1b Gnai2 Vamp3 Csf2 Fkbp1b Ifnl2 Ap5s1 Scn1a mt-Nd1 Il2ra Cox7a1 Adcy3 Itgae Chmp1b2 Trpc6 Cacng3 Catsperz Atg13 Cacna1i Gna14 Atp6v0e2 Gnat2 Sel1l
H2-Q2 Vps11 Ret Slc25a5 Acvr1c Btbd8 Gjb6 Atp5f1e Gjb5 Cox6b2 Uqcr10 Slc30a10 Akap6 Scnn1a Spaar Ssr4 Ap1g2 Tmem199 H2-K1 Kcna3 Dnajc11 Pira2 Slc1a2 Synj1 Chrna3
Gng11 Snx27 Kcnq1 Trbc1 Ap5m1 Gnb1 Ndufs5 Traf5 Kcna4 Hsd17b12 Arcn1 Gjd2 Tfrc Atp1a1 Insr Afg3l1 Atp1b2 Ndufb8 Dnajc15 Stx16 Kcna2 Amfr Gpr156 Cacna1d C8a
Nalf1 Evc Chmp1a Nploc4 Tapbpl Ap2a1 Gnat3 Epn2 H2-Q6 Pyurf Tgfbr2 Sdhb Ceacam2 Grm1 Fech Eps15l1 Lin7b Dlg4 Sun5 Mul1 Cd3e Ramp2 Acvr1b Vps39 Pde4b
Cdh23 Catspere1 Atp5me Vdac1 Tas1r2 Stx1b Sec61g Hspa2 Rac1

Gene set: GOCC_MEMBRANE_PROTEIN_COMPLEX
membrane protein complex
Exact source: GO:0098796
